Organism: Homo sapiens
Source: DisGeNET, all sources
Class: Disease or Syndrome

Score 0.1 to 0.3 (3):
- ELN (elastin)
- ABCD1 (ATP binding cassette subfamily D member 1)
- TAB2 (TGF-beta activated kinase 1 (MAP3K7) binding protein 2)

Score below 0.1, mostly text-mined (76):
- TWIST2 (twist family bHLH transcription factor 2)
- NFE2L2 (NFE2 like bZIP transcription factor 2)
- BGN (biglycan)
- GABPA (GA binding protein transcription factor subunit alpha)
- TGFB1 (transforming growth factor beta 1)
- GPI (glucose-6-phosphate isomerase)
- PGPEP1 (pyroglutamyl-peptidase I)
- SERPINA3 (serpin family A member 3)
- ACTG1 (actin gamma 1)
- ACTG2 (actin gamma 2, smooth muscle)
- BDNF (brain derived neurotrophic factor)
- COL1A1 (collagen type I alpha 1 chain)
- DCN (decorin)
- ESR1 (estrogen receptor 1)
- ESR2 (estrogen receptor 2)
- FBN1 (fibrillin 1)
- MMP1 (matrix metallopeptidase 1)
- MMP2 (matrix metallopeptidase 2)
- TIMP3 (TIMP metallopeptidase inhibitor 3)
- FHL5 (four and a half LIM domains 5)
- ACOT7 (acyl-CoA thioesterase 7)
- MMRN1 (multimerin 1)
- SUFU (SUFU negative regulator of hedgehog signaling)
- ACTBL2 (actin beta like 2)
- POTEKP (POTE ankyrin domain family member K, pseudogene)
- POTEM (POTE ankyrin domain family member M)
- A2M (alpha-2-macroglobulin)
- ADCYAP1 (adenylate cyclase activating polypeptide 1)
- KLK3 (kallikrein related peptidase 3)
- AQP2 (aquaporin 2)
- AR (androgen receptor)
- ARSA (arylsulfatase A)
- ATF4 (activating transcription factor 4)
- BCL2 (BCL2 apoptosis regulator)
- CAPN2 (calpain 2)
- CAT (catalase)
- DDIT3 (DNA damage inducible transcript 3)
- FBN2 (fibrillin 2)
- FMOD (fibromodulin)
- GBA1 (glucosylceramidase beta 1)
- MSTN (myostatin)
- HSPA5 (heat shock protein family A (Hsp70) member 5)
- HTR2C (5-hydroxytryptamine receptor 2C)
- IGF1 (insulin like growth factor 1)
- ITGB1 (integrin subunit beta 1)
- LOXL1 (lysyl oxidase like 1)
- LTBP1 (latent transforming growth factor beta binding protein 1)
- LTBP2 (latent transforming growth factor beta binding protein 2)
- LTBP3 (latent transforming growth factor beta binding protein 3)
- SMAD3 (SMAD family member 3)
- MET (MET proto-oncogene, receptor tyrosine kinase)
- MMP9 (matrix metallopeptidase 9)
- NGF (nerve growth factor)
- NOS1 (nitric oxide synthase 1)
- NOS2 (nitric oxide synthase 2)
- NOS3 (nitric oxide synthase 3)
- SERPINA5 (serpin family A member 5)
- PGC (progastricsin)
- MAPK3 (mitogen-activated protein kinase 3)
- PVR (PVR cell adhesion molecule)
- SOD1 (superoxide dismutase 1)
- SP1 (Sp1 transcription factor)
- THAS (thoracoabdominal syndrome)
- TIMP1 (TIMP metallopeptidase inhibitor 1)
- TIMP2 (TIMP metallopeptidase inhibitor 2)
- TNF (tumor necrosis factor)
- VIP (vasoactive intestinal peptide)
- MYOM2 (myomesin 2)
- EIF1 (eukaryotic translation initiation factor 1)
- PART1 (prostate androgen-regulated transcript 1)
- ERAL1 (Era like 12S mitochondrial rRNA chaperone 1)
- POPDC3 (popeye domain cAMP effector 3)
- MLST8 (MTOR associated protein MLST8)
- AWAT2 (acyl-CoA wax alcohol acyltransferase 2)
- MIR93 (microRNA 93)
- PYDC5 (pyrin domain containing 5)

Disease: Urinary Stress Incontinence
UMLS: C0042025
